microRNA set: UROD
Species: Homo sapiens
Database: miEAA, miRTarBase mature

microRNAs (3):
- hsa-miR-222-3p
- hsa-miR-92b-3p
- hsa-miR-10b-5p
